Phenotype: Decreased circulating isohemagglutinin concentration
Species: Homo sapiens
Database: Human Phenotype Ontology gene annotations
Description: Level of isohemagglutinin reduced below expected concentration. An isohemagglutinin refers to the naturally occurring antibodies in the ABO blood group system (i.e., anti-A in a group B person, anti-B in a group A person, and anti-A, anti-B, and anti-A,B in a group O person).
Identifier: HP:0032139
Synonyms: Decreased circulating isohemagglutinin level; Decreased natural antibody to blood group agents; Partial absence of isohemagglutinins
Parent terms: is a Abnormal circulating isohemagglutinin concentration

Genes with this phenotype in their diseases (6):
- RAG2 (recombination activating 2): Omenn syndrome (OMIM:603554, 1/1)
- CD19 (CD19 molecule): immunodeficiency, common variable, 3 (OMIM:613493, 4/4)
- RAG1 (recombination activating 1): Omenn syndrome (OMIM:603554, 1/1)
- ARHGEF1 (Rho guanine nucleotide exchange factor 1): immunodeficiency 62 (OMIM:618459, 1/1)
- CR2 (complement C3d receptor 2): immunodeficiency, common variable, 7 (OMIM:614699, 1/1)
- DCLRE1C (DNA cross-link repair 1C): Omenn syndrome (OMIM:603554, 1/1)
